Bacterial DD-carboxypeptidase (Bact vanYB)
Therapeutic Target Database, successful target

Gene: Bact vanYB
Synonyms: vanYB; DD-peptidase; DD-carboxypeptidase; D-alanyl-D-alanine carboxypeptidase-transpeptidase
Class: Peptidase
EC number: EC 3.4.16.4
Function: Vancomycin-inducible, penicillin-resistant, DD- carboxypeptidase that hydrolyzes depsipeptide- and D-alanyl-D- alanine-containing peptidoglycan precursors. Insensitive to beta- lactams.

Drugs by highest clinical status
Approved: Cefalotin (inhibitor); Cephalosporin (binder); Cefotaxime (inhibitor); B-Lactams (inhibitor)
Phase 3: TD-1792 (inhibitor)
Investigative: D-Alanine (inhibitor); 3-boronobenzoic acid (inhibitor); NITROCEFIN (inhibitor); 2-[(Dioxidophosphino)Oxy]Benzoate (inhibitor); Glycyl-L-Alpha-Amino-Epsilon-Pimelyl-D-Alanine (inhibitor); Benzo[c][1,2]oxaborol-1(3H)-ol (inhibitor); 5-boronothiophene-2-carboxylic acid (inhibitor); Formaldehyde (inhibitor); Cephalosporin C (inhibitor); Phenyl Boronic acid (inhibitor)
